Organism: Canis lupus familiaris
Source: Gene Ontology annotations
Aspect: cellular component
Evidence codes: IEA electronic annotation

Genes annotated directly: located in, IEA (4):
DNAH7, SEPTIN12, SEPTIN7, SLC26A8

GO term: sperm annulus
The ring-like, filamentous structure located at the distal end of the midpiece of the sperm flagellum; the annulus is thought to form a diffusion barrier between the midpiece and the principal piece and serve as a stabilizing structure for tail rigidity.
Identifier: GO:0097227
Parent terms: is a cellular anatomical structure; part of sperm flagellum
